Organism: Mus musculus (genes given as human orthologs)
Source: Harmonizome dataset MPO Gene-Phenotype Associations
Set type: phenotype
Association: gene-phenotype associations from phenotyping studies of knockout mice
Measurement: association by various assays depending on phenotype

Genes (35):
DLX2 PAX9 TIPARP ARID5B TCOF1 SGPL1 GSC BAZ1B MN1 FOXC2 WDR19 MSX1 EDNRA CYP51A1 SCHIP1 RSPO2 TBX22 PRRX1 IRF6 EDNRB MNT EYA1 ALX1 FGFR3 ANXA1
CSRNP1 GLI2 FGFR2 FOXF2 ECE1 DLX5 PKDCC JAG2 FOXI3 GLI3

Gene list: abnormal palatine bone morphology
any structural anomaly of either of two irregularly L-shaped bones located posterior to the maxilla that in part forms the back of the hard palate, part of the nasal cavity and part of the floor of the orbits (Mammalian Phenotype Ontology, MP_0005249)
Link: http://www.informatics.jax.org/searches/Phat.cgi?id=MP:0005249
